# regulation of DNA damage checkpoint

Organism: Xenopus tropicalis
Source: Gene Ontology annotations
Aspect: biological process
Evidence codes: IBA biological aspect of ancestor; ISS sequence or structural similarity

Any process that modulates the frequency, rate or extent of a DNA damage checkpoint.

Genes annotated directly (3):
- wdr76 (WD repeat domain 76): involved in, IBA
- etaa1 (ETAA1, ATR kinase activator): involved in, IBA
- rpa2 (replication protein A2): acts upstream of or within, ISS

Identifier: GO:2000001
Parent terms: is a regulation of cellular response to stress; is a regulation of cell cycle checkpoint
Regulates: regulates DNA damage checkpoint signaling
